microRNA set: TMPO
Species: Homo sapiens
Database: miEAA, NPInter mature

microRNAs (141):
hsa-miR-374a-3p hsa-miR-891a-5p hsa-miR-24-1-5p hsa-miR-496 hsa-miR-493-5p hsa-miR-578 hsa-miR-3185 hsa-miR-379-3p hsa-miR-144-3p hsa-miR-643 hsa-miR-610 hsa-miR-96-3p hsa-miR-548f-3p hsa-miR-629-3p hsa-miR-335-3p hsa-miR-211-5p hsa-miR-615-3p hsa-miR-1264 hsa-miR-221-3p hsa-miR-3148 hsa-miR-21-3p hsa-miR-129-2-3p hsa-miR-559 hsa-miR-520h hsa-miR-525-3p
hsa-miR-1303 hsa-miR-3123 hsa-miR-1284 hsa-miR-154-3p hsa-miR-570-3p hsa-miR-1305 hsa-miR-545-3p hsa-miR-4313 hsa-miR-1283 hsa-miR-561-3p hsa-miR-1245a hsa-miR-3182 hsa-miR-142-3p hsa-miR-2115-3p hsa-miR-188-3p hsa-miR-4282 hsa-miR-1231 hsa-miR-3171 hsa-miR-1197 hsa-miR-4263 hsa-miR-429 hsa-miR-3120-3p hsa-miR-943 hsa-miR-16-1-3p hsa-miR-876-5p
hsa-miR-708-3p hsa-miR-205-3p hsa-miR-103a-2-5p hsa-miR-1271-5p hsa-miR-106b-3p hsa-miR-412-3p hsa-miR-495-3p hsa-miR-944 hsa-miR-18a-3p hsa-miR-198 hsa-miR-23b-3p hsa-miR-93-3p hsa-miR-15b-3p hsa-miR-9-3p hsa-miR-3137 hsa-miR-23c hsa-miR-143-3p hsa-miR-616-3p hsa-miR-218-1-3p hsa-miR-3167 hsa-miR-130a-3p hsa-miR-302a-3p hsa-miR-4770 hsa-miR-452-3p hsa-miR-18b-3p
hsa-miR-4270 hsa-miR-3156-5p hsa-miR-4261 hsa-miR-494-3p hsa-miR-155-3p hsa-miR-576-3p hsa-miR-365a-3p hsa-miR-520g-3p hsa-miR-548l hsa-miR-548n hsa-miR-29b-2-5p hsa-miR-4312 hsa-miR-873-5p hsa-miR-548e-3p hsa-miR-922 hsa-miR-568 hsa-miR-187-3p hsa-miR-148a-3p hsa-miR-25-3p hsa-miR-587 hsa-miR-548u hsa-miR-370-3p hsa-miR-607 hsa-miR-126-3p hsa-miR-204-5p
hsa-miR-382-5p hsa-miR-520a-3p hsa-miR-2116-3p hsa-miR-527 hsa-miR-548c-3p hsa-miR-23a-3p hsa-miR-548x-3p hsa-miR-548o-3p hsa-miR-548t-5p hsa-miR-203a-3p hsa-miR-4307 hsa-miR-1208 hsa-miR-921 hsa-miR-1271-3p hsa-miR-3180-3p hsa-miR-548p hsa-miR-518a-3p hsa-miR-664a-3p hsa-miR-590-3p hsa-miR-711 hsa-miR-24-2-5p hsa-miR-373-3p hsa-miR-3174 hsa-miR-182-3p hsa-miR-186-3p
hsa-miR-96-5p hsa-miR-548k hsa-miR-548a-3p hsa-miR-323a-3p hsa-miR-6088 hsa-miR-3065-3p hsa-miR-4328 hsa-miR-3154 hsa-miR-363-3p hsa-miR-135a-3p hsa-miR-1299 hsa-miR-544a hsa-miR-183-3p hsa-miR-648 hsa-miR-1323 hsa-miR-656-3p
